Organism: Mus musculus
Source: miEAA, GO Annotations indirect mature

microRNAs (12):
- mmu-miR-136-5p
- mmu-miR-15a-5p
- mmu-miR-190a-5p
- mmu-miR-24-3p
- mmu-miR-26a-5p
- mmu-miR-30e-5p
- mmu-miR-34b-5p
- mmu-miR-466i-3p
- mmu-miR-494-3p
- mmu-miR-504-5p
- mmu-miR-541-5p
- mmu-miR-741-3p

microRNA set: dolichol-linked oligosaccharide biosynthetic process (GO:0006488)
